# actomyosin contractile ring assembly actin filament organization

Organism: Mus musculus
Source: Gene Ontology annotations
Aspect: biological process
Evidence codes: IMP mutant phenotype

An actin filament organization process that contributes to actomyosin contractile ring assembly during cytokinesis.

Genes annotated directly (2):
- Gulp1 (GULP, engulfment adaptor PTB domain containing 1): acts upstream of or within, IMP (occurs in osteoclast) PMID:36870066
- Plec (plectin): involved in, IMP (part of actin filament organization; part of regulation of vascular permeability; occurs in endothelial cell) PMID:26519478

Further genes annotated to more specific terms (3):
- Iqgap1 (IQ motif containing GTPase activating protein 1)
- Iqgap2 (IQ motif containing GTPase activating protein 2)
- Iqgap3 (IQ motif containing GTPase activating protein 3)

Identifier: GO:2000689
Synonyms: actin filament organisation of contractile ring assembly; actin filament organisation of cytokinesis, actomyosin contractile ring assembly; actin filament organization involved in cytokinetic actomyosin contractile ring assembly; actin filament organization of contractile ring assembly; actin filament organization of cytokinesis, actomyosin contractile ring assembly
Parent terms: is a actin filament organization; is a cell cycle process; part of actomyosin contractile ring assembly
Child terms with annotated genes: mitotic actomyosin contractile ring assembly actin filament organization (3)
